Organism: Homo sapiens
Source: DisGeNET, all sources
Class: Disease or Syndrome

Score 0.3 or more (6):
- PRTN3 (proteinase 3)
- HLA-DPB1 (major histocompatibility complex, class II, DP beta 1)
- HLA-DPA1 (major histocompatibility complex, class II, DP alpha 1)
- CTLA4 (cytotoxic T-lymphocyte associated protein 4)
- PTPN22 (protein tyrosine phosphatase non-receptor type 22)
- FCGR3B (Fc gamma receptor IIIb)

Score 0.1 to 0.3 (2):
MPO WG

Score below 0.1, mostly text-mined (118):
- GYPA (glycophorin A (MNS blood group))
- SERPINA1 (serpin family A member 1)
- IL10 (interleukin 10)
- HLA-DRB1 (major histocompatibility complex, class II, DR beta 1)
- ACR (acrosin)
- MS4A1 (membrane spanning 4-domains A1)
- CD28 (CD28 molecule)
- CCR5 (C-C motif chemokine receptor 5)
- IL4 (interleukin 4)
- TNF (tumor necrosis factor)
- KRT20 (keratin 20)
- CRP (C-reactive protein)
- ETS1 (ETS proto-oncogene 1, transcription factor)
- FCGR3A (Fc gamma receptor IIIa)
- IFNG (interferon gamma)
- IL1B (interleukin 1 beta)
- IL2 (interleukin 2)
- NT5E (5'-nucleotidase ecto)
- TGFB1 (transforming growth factor beta 1)
- TNFSF11 (TNF superfamily member 11)
- TNFSF13 (TNF superfamily member 13)
- ANP32B (acidic nuclear phosphoprotein 32 family member B)
- CD226 (CD226 molecule)
- SEMA6A (semaphorin 6A)
- RBM45 (RNA binding motif protein 45)
- AGT (angiotensinogen)
- BPI (bactericidal permeability increasing protein)
- BTK (Bruton tyrosine kinase)
- C5 (complement C5)
- C5AR1 (complement C5a receptor 1)
- CALCR (calcitonin receptor)
- SERPINA6 (serpin family A member 6)
- CDK6 (cyclin dependent kinase 6)
- CEL (carboxyl ester lipase)
- CTSC (cathepsin C)
- CTSK (cathepsin K)
- ACE (angiotensin I converting enzyme)
- DHX15 (DEAH-box helicase 15)
- DEFB1 (defensin beta 1)
- DEFB4A (defensin beta 4A)
- DPP4 (dipeptidyl peptidase 4)
- ELANE (elastase, neutrophil expressed)
- FBL (fibrillarin rRNA 2'-O-methyltransferase)
- F2RL1 (F2R like trypsin receptor 1)
- FLNB (filamin B)
- GLA (galactosidase alpha)
- HLA-A (major histocompatibility complex, class I, A)
- HLA-DQA1 (major histocompatibility complex, class II, DQ alpha 1)
- HLA-DRB4 (major histocompatibility complex, class II, DR beta 4)
- IGH (immunoglobulin heavy locus)
- IL6 (interleukin 6)
- IL17A (interleukin 17A)
- IRF5 (interferon regulatory factor 5)
- KLRB1 (killer cell lectin like receptor B1)
- KRT3 (keratin 3)
- LEPR (leptin receptor)
- MDM2 (MDM2 proto-oncogene)
- CIITA (class II major histocompatibility complex transactivator)
- MIF (macrophage migration inhibitory factor)
- MIP (major intrinsic protein of lens fiber)
- MMP2 (matrix metallopeptidase 2)
- MMP8 (matrix metallopeptidase 8)
- MMP9 (matrix metallopeptidase 9)
- NBN (nibrin)
- NME1 (NME/NM23 nucleoside diphosphate kinase 1)
- SERPINA5 (serpin family A member 5)
- PDCD1 (programmed cell death 1)
- PLAT (plasminogen activator, tissue type)
- PML (PML nuclear body scaffold)
- PNN (pinin, desmosome associated protein)
- PTX3 (pentraxin 3)
- RING1 (ring finger protein 1)
- RXRB (retinoid X receptor beta)
- S100A7 (S100 calcium binding protein A7)
- XCL1 (X-C motif chemokine ligand 1)
- TGFB2 (transforming growth factor beta 2)
- THBD (thrombomodulin)
- TIMP1 (TIMP metallopeptidase inhibitor 1)
- TIMP3 (TIMP metallopeptidase inhibitor 3)
- TLR4 (toll like receptor 4)
- TNFAIP3 (TNF alpha induced protein 3)
- TNFRSF1A (TNF receptor superfamily member 1A)
- TNXB (tenascin XB)
- TP53 (tumor protein p53)
- TST (thiosulfate sulfurtransferase)
- TNFRSF4 (TNF receptor superfamily member 4)
- VCAM1 (vascular cell adhesion molecule 1)
- VDI (vesicular stomatitis virus defective interfering particle suppression)
- CDR3 (Cerebellar degeneration-related autoantigen-3)
- USO1 (USO1 vesicle transport factor)
- TNFRSF18 (TNF receptor superfamily member 18)
- BANF1 (barrier to autointegration nuclear assembly factor 1)
- MAMLD1 (mastermind like domain containing 1)
- NXF1 (nuclear RNA export factor 1)
- TNFSF13B (TNF superfamily member 13b)
- PPARGC1A (PPARG coactivator 1 alpha)
- SLC27A5 (solute carrier family 27 member 5)
- KDM6B (lysine demethylase 6B)
- SEC14L2 (SEC14 like lipid binding 2)
- SMUG1 (single-strand-selective monofunctional uracil-DNA glycosylase 1)
- GCA (grancalcin)
- GREM1 (gremlin 1, DAN family BMP antagonist)
- IGHV3OR16-7 (immunoglobulin heavy variable 3/OR16-7 (pseudogene))
- IGHV3-69-1 (immunoglobulin heavy variable 3-69-1 (pseudogene))
- FOXP3 (forkhead box P3)
- TLR9 (toll like receptor 9)
- CYCS (cytochrome c, somatic)
- GBA3 (glucosylceramidase beta 3 (gene/pseudogene))
- NOD2 (nucleotide binding oligomerization domain containing 2)
- PARP9 (poly(ADP-ribose) polymerase family member 9)
- DEFB104A (defensin beta 104A)
- SERPINA13P (serpin family A member 13, pseudogene)
- MIR142 (microRNA 142)
- DEFB104B (defensin beta 104B)
- DEFB4B (defensin beta 4B)
- LINC-ROR (long independently transcribed non-coding RNA, regulator of reprogramming)
- LOC102723407 (immunoglobulin heavy variable 4-38-2-like)
- LOC102724971 (putative V-set and immunoglobulin domain-containing-like protein IGHV4OR15-8)

Disease: Granulomatosis with polyangiitis
UMLS: C3495801
